# negative regulation of macrophage colony-stimulating factor signaling pathway (GO:1902227)

Organism: Homo sapiens
Source: miEAA, GO Annotations indirect mature

microRNAs (29):
- hsa-miR-4430
- hsa-miR-8055
- hsa-miR-1267
- hsa-miR-520d-5p
- hsa-miR-6864-3p
- hsa-miR-504-3p
- hsa-miR-6805-3p
- hsa-miR-210-3p
- hsa-miR-3652
- hsa-miR-4755-3p
- hsa-miR-6501-5p
- hsa-miR-3972
- hsa-miR-367-5p
- hsa-miR-4423-5p
- hsa-miR-431-5p
- hsa-miR-122-5p
- hsa-miR-34a-5p
- hsa-miR-5006-5p
- hsa-miR-744-3p
- hsa-miR-3135b
- hsa-miR-1202
- hsa-miR-5691
- hsa-miR-143-5p
- hsa-miR-3672
- hsa-miR-3194-3p
- hsa-miR-129-5p
- hsa-miR-524-5p
- hsa-miR-1264
- hsa-miR-5698
